# ACO1

Organism: Homo sapiens
Source: miEAA, miRTarBase mature

microRNAs (19):
- hsa-miR-1914-5p
- hsa-miR-1976
- hsa-miR-208a-5p
- hsa-miR-208b-5p
- hsa-miR-4279
- hsa-miR-4503
- hsa-miR-4722-3p
- hsa-miR-4735-5p
- hsa-miR-556-5p
- hsa-miR-5571-5p
- hsa-miR-660-3p
- hsa-miR-6727-3p
- hsa-miR-6747-3p
- hsa-miR-6791-3p
- hsa-miR-6792-5p
- hsa-miR-6807-5p
- hsa-miR-6829-3p
- hsa-miR-6858-3p
- hsa-miR-8055
